Organism: Mus musculus
Source: Enrichr library Allen Brain Atlas
Set type: genes expressed above or below the brain average in a brain structure
Resource: http://www.brain-map.org/

Up-regulated or higher (301):
Pitpnm3, Rpl3l, Xirp2, Mdc1, Tas1r1, Ets1, Slc35a4, Ptges3l, Ntsr1, Fam120a, Ibtk, Trps1, Wnt9a, Bcat2, Rab43, Birc7, Ager, Bnip3l, Pcdhb14, Mdfic, Atp10a, Ffar2, Tgfb3, Polq, Xpc,
Gabpb2, Mmrn2, Mkln1, Patz1, Plin2, Senp8, Usp10, Bmp4, KIAA0101, Cdca2, Prr23a1, Ccdc148, Ppp6c, Sgcz, Dr1, Mecp2, Fgr, Nos3, Hnrnpul2, C9ORF114, Taf9, Ctdp1, Topors, Ptprg, Pcf11,
Ypel1, Elf2, Zc3h14, Baz2a, Mcph1, Cnnm3, Tfdp1, Grpr, Cpt1c, Selplg, Ftsj3, Fem1a, Jag2, Ttll9, C1ORF64, Astl, Fkrp, Washc3, Ubl4b, Mapk14, Clrn3, Fbf1, Myo3b, Morc3, Pard3b,
Ebna1bp2, Maco1, Hoxd8, Usp13, Pias4, Srp14, Arl11, Ros1, Trpc5, Mcm7, Ccdc39, Akirin1, Pak2, C1ORF116, Dbt, Hsdl1, Uimc1, Top3a, Efl1, Churc1, Dzip3, Crk, Usp53, Ocrl, Sox6,
Sp7, Men1, Slc10a7, Rbck1, Slc30a4, ZNF648, Rsf1, Xcl1, Dnajb12, Twist2, Hoxc11, Ntf3, LTO1, Sfrp4, Anks3, Wdr33, Myct1, Spink5, Plk4, Cbx3, Edar, Ppp1r15b, C16ORF92, Ubiad1, Aacs,
Stx11, Pde11a, Gpkow, Ckap2, Glis1, Zbtb10, Cyp8b1, Cd44, Lrwd1, Prlhr, Hic1, Hc, ZNF397, Msc, Hif1a, Zhx3, Ccl5, Mrps31, Col4a3, Ttll1, Fbrs, Ess2, Tbcd, Grin2d, Aipl1,
Barx2, Ptpn6, Sp4, Tfpt, Gmpr2, Cdh20, ZNF502, Pik3ap1, Fancg, Cebpa, Cxxc4, Luzp2, Wwtr1, Sec16a, Hcrt, C4ORF33, Uncx, Letm2, Rnft2, Pth2r, Ssh1, H13, Ercc4, C4ORF26, Slc17a4,
Ctsg, Ccn2, C17ORF58, Lhfpl1, Cldn9, Chek1, Gtf3c1, Prdm10, Txndc15, Anapc7, Smtnl2, Megf8, Gdf5, Entr1, Srms, Zfp593, Dsg2, Rhbdf1, Cbln4, Dcbld2, Gpr21, Prpf39, Cd1d1, TCTE3, Tmem247,
Six1, Itga2b, Nmur2, Rxfp1, Hand1, Zbtb40, Tbl1x, Cobll1, Vsig8, Mob1a, Skic8, Slc44a2, Nudt14, Rbm14, Rnf151, Trim24, Bmal2, Btla, PIH1D3, Casp4, Samd4b, Hsh2d, Bend7, Epha3, Mindy4,
Zc3h12a, Llgl2, Cfap52, Dcaf11, Man1b1, Fbxl6, Vma12, Fam149b, Cd68, Eed, Cd300lb, Slc49a4, Xab2, Trarg1, Ptcra, Gpr61, Pde6d, Cenph, Pxmp2, Tut1, Gmip, CALML5, Nol10, Higd1b, Marchf4,
Prkcsh, Abtb1, Ptf1a, Cyp1a1, Angptl7, Arid4b, Dsc3, Vezf1, Cpped1, Isg15, Thra, Prpf38a, Birc2, Yme1l1, Tfe3, Cdh2, Gstm2, Pim2, Gimap8, Siglecg, Cdkn2b, Podnl1, Rgs3, Adam7, Ptrh2,
Ptpn9, Cr1l, Ihh, Lrfn4, Trim56, Plxdc2, Rxrb, Ptx3, Lima1, Nr4a2, Tspan32, Stat3, Wrap53, Timm8b, Pakap, Wwc2, Sh3bp1, Dcn, Lrrc32, Fstl3, Lyar, Snx5, Adgrg2, Vps37a, Eeig1,
Cpsf4

Down-regulated or lower (300):
Abhd4, Actbl2, Acyp2, Adam11, Adgre5, Agbl1, Ahcy, Ahr, Aldh1a2, Aldh1l1, Aldh9a1, Amtn, Angpt4, Ankfn1, Antkmt, Anxa1, Ap2a1, Apof, Arhgef40, Arl9, Arrdc5, Asb1, Atp23, Atp7b, Atpsckmt,
Auh, Bpnt2, C11ORF65, C14ORF119, C16ORF52, C17ORF99, C3ORF20, Ccl11, Ccndbp1, Ccno, Cd82, Cd93, Cdc37l1, Ceacam19, Cenpm, Chd7, Chrne, Chst3, Ckap2l, Cldn12, Clec14a, Clec5a, Clic4, Cma1, Col1a1,
Cpsf1, Crbn, Gip, Cyp2s1, Dclre1b, Dcst1, Dcstamp, Ddr1, Ddx19b, Ddx52, Dek, Dhrs13, Dlat, Dnajc5b, Dnm2, Dnmt3b, Dscam, Dse, Dsp, Dtd1, Dynlt2b, Enpp4, Eras, Esco2, Fabp4,
FAM127A, Fam169a, Fam3b, Fam98b, Fanci, Fastkd3, Fbxo28, Fchsd1, Fibp, Fkbp9, Flt1, Foxa2, Foxd4, Foxi3, Foxj1, Frs3, Fxyd4, Gale, Gli1, Glp1r, Glra1, Golgb1, Golph3l, Gp2, Gpat3,
Gpha2, Gpr139, Gpx1, Grm6, Gsx1, Gys2, H1f8, H3c8, Hacl1, Hadhb, Hapln2, Haus1, Hcn3, Higd1a, Hormad1, Hvcn1, Hyal4, Idh2, Ier3ip1, Igf2bp1, Il6st, Ing1, Inpp5a, Ints9, Isl1,
Itga2, Itgad, Itgb1, Itk, Itm2a, Jam2, Kcne3, Kcnj16, Kif17, Klhl32, Klhl8, Klk10, Klk6, Klrd1, Krt81, Krtdap, Lamp2, Lingo4, Loxl4, Lrrc20, Lrrtm2, Lsamp, Ltbp3, Lzic, Mageb1,
Ebf3, Marchf3, Marchf8, Micall2, Mns1, Mrgprg, Msi1, Myo1d, Nbas, Ncoa4, Ndufc1, Ninj2, Nog, Nop10, Noxa1, Nrip2, Nt5c3, Ntn4, Nudcd1, Odf4, Or10c1, Or13g1, Or1b1, OR1S1, Or2ag1,
Or51s1, OR51T1, Or6f1, Or6s1, Ormdl1, Pax2, Pcbd1, Pcolce2, Pcsk6, Pdcd1, Pex3, Phb2, Phox2a, Pik3cg, Pkd1l2, Pknox1, Plaat1, Plce1, Pld5, Plekha8, Plekhg6, Plekhn1, Plin1, Plin4, Plod1,
Plp2, Pnma3, Poll, Pop7, Ppp1r27, Ppp4r1, Prc1, Prkra, Prpsap2, Psmg2, Pstpip2, Ptar1, Ptx4, Rab13, Rab31, Rab3il1, Rarres2, Rasl11a, Rbl2, Rbm27, Rc3h1, Rec8, Recql5, REG1B, Reg3a,
Rerg, Rhoc, Rnaseh2c, Rnf152, Rp1, Rpe65, Rrm2b, Rspo1, Rtl3, Sall4, Scg2, Scrt2, Sema5b, Sema7a, Serpind1, Sfr1, Sh3d19, SIGLEC8, Slc1a7, Slc25a13, Slc25a15, Slc34a1, Slc35e1, Slc39a2, Slc5a9,
Slc6a2, Slc7a10, Slc9a8, Spata3, Spesp1, Srd5a2, Srebf1, Ston2, Sufu, Sv2c, Teddm1a, Telo2, Tespa1, Tex11, Them5, Tmco1, Tmem184b, Tmem185b, Tmx3, Tnfsf13b, Tnfsf14, Tnfsf18, Triap1, Trim14, Trim31,
Trim50, Trnt1, Ttc16, Txndc8, Txnip, Uck2, Ufc1, Upk1a, Usp4, Utf1, Vwce, Vwf, Wdfy4, Zbtb5, Zc4h2, Zfhx3, Zfp276, Zfp579, Zfp775, Zfyve16, Zic3, ZNF205, ZNF251, Znrf4, Zswim5

Gene set: Entorhinal area, lateral part, layer 5
